intermediate conductance calcium-activated potassium channel activity
Xenopus tropicalis, Gene Ontology annotations

Enables the transmembrane transfer of potassium by a channel with a unit conductance of 20 to 85 picoSiemens that opens in response to stimulus by internal calcium ions. Intermediate conductance calcium-activated potassium channels are more sensitive to calcium than are large conductance calcium-activated potassium channels. Transport by a channel involves catalysis of facilitated diffusion of a solute (by an energy-independent process) involving passage through a transmembrane aqueous pore or channel, without evidence for a carrier-mediated mechanism.

Identifier: GO:0022894
Synonyms: IK calcium-activated potassium channel activity; IK KCa channels; intermediate conductance KCa channels
Parent terms: is a calcium-activated potassium channel activity
Aspect: molecular function
Evidence codes: IBA biological aspect of ancestor

Genes annotated directly (1):
- kcnn4 (potassium channel, calcium activated intermediate/small conductance subfamily N alpha, member 4): enables, IBA
